spermathecum morphogenesis
Caenorhabditis elegans, Gene Ontology annotations

The process in which the anatomical structures of a spermathecum, a sperm storage organ, are generated and organized. Paired spermathecae lie at the anterior end of the insect uterus on the dorsal side. Each spermatheca consists of an oval shaped capsule, connected to the uterus by a spermathecal stalk.

Identifier: GO:0035211
Parent terms: is a animal organ morphogenesis
Aspect: biological process
Evidence codes: IMP mutant phenotype

Genes annotated directly (1):
- nhr-6 (Nuclear hormone receptor family member nhr-6): involved in, IMP PMID:18096150
